UDP-sugar diphosphatase activity
Caenorhabditis elegans, Gene Ontology annotations

Catalysis of the reaction: UDP-sugar + H2O = UMP + sugar 1-phosphate.

Identifier: GO:0008768
Parent terms: is a pyrophosphatase activity
Aspect: molecular function
Evidence codes: IBA biological aspect of ancestor; IEA electronic annotation

Genes annotated directly (1):
- C50F4.16 (Uridine diphosphate glucose pyrophosphatase NUDT14): enables, IBA; IEA
